microRNA set: Spine
Species: Rattus norvegicus
Database: miEAA, miRWalk Organs mature

microRNAs (2):
- rno-miR-181a-5p
- rno-miR-134-5p
